P8.a
Caenorhabditis elegans, Alliance of Genome Resources curated wild-type expression

descendent cell of P8, anterior

Identifier: WBbt:0006884
Parent terms: is a post-embryonic cell

Genes expressed here (5):
- cki-1 (Cyclin-dependent kinase inhibitor 1): (Nematoda Life Stage, in situ reporter) PMID:9716524
- ref-2 (Zinc finger transcription factor ref-2): (Nematoda Life Stage, immunohistochemistry) PMID:12091304
- mab-5 (Homeobox protein mab-5): (Nematoda Life Stage, immunohistochemistry) PMID:8103754
- ceh-6 (Homeobox protein ceh-6): (Nematoda Life Stage, immunohistochemistry) PMID:11171402
- nlp-26 (Neuropeptide-Like Protein): (L2 larva Ce, in situ reporter) PMID:32439759; (L3 larva Ce, in situ reporter) PMID:32439759
